Set: AQP4
Organism: Homo sapiens
Source: Harmonizome dataset MSigDB Cancer Gene Co-expression Modules
Set type: co-expressed gene
Association: gene-gene associations by co-expression of genes across collections of microarray samples
Measurement: gene expression by microarray or RNA-seq
aquaporin 4. This gene encodes a member of the aquaporin family of intrinsic membrane proteins that function as water-selective channels in the plasma membranes of many cells. The encoded protein is the predominant aquaporin found in brain. Two alternatively spliced transcript variants encoding distinct isoforms have been found for this gene. [provided by RefSeq, Jul 2008] (NCBI Entrez Gene Database, 361)
Link: http://www.broadinstitute.org/gsea/msigdb/cards/GCM_AQP4

Genes (45):
- AGT (angiotensinogen)
- AHCYL1 (adenosylhomocysteinase like 1)
- ANKFY1 (ankyrin repeat and FYVE domain containing 1)
- AQP4 (aquaporin 4)
- ARHGAP21 (Rho GTPase activating protein 21)
- ARNT2 (aryl hydrocarbon receptor nuclear translocator 2)
- BBS2 (Bardet-Biedl syndrome 2)
- C1orf198 (chromosome 1 open reading frame 198)
- CDC42EP4 (CDC42 effector protein 4)
- DAAM2 (dishevelled associated activator of morphogenesis 2)
- DNER (delta/notch like EGF repeat containing)
- DTNA (dystrobrevin alpha)
- DYNC1LI2 (dynein cytoplasmic 1 light intermediate chain 2)
- EPB41L2 (erythrocyte membrane protein band 4.1 like 2)
- FMNL2 (formin like 2)
- GOLM2 (golgi membrane protein 2)
- GPM6B (glycoprotein M6B)
- GPRC5B (G protein-coupled receptor class C group 5 member B)
- HIPK2 (homeodomain interacting protein kinase 2)
- IL17D (interleukin 17D)
- IMPA1 (inositol monophosphatase 1)
- LRIG1 (leucine rich repeats and immunoglobulin like domains 1)
- LRP4 (LDL receptor related protein 4)
- NDRG2 (NDRG family member 2)
- NLGN2 (neuroligin 2)
- OGFRL1 (opioid growth factor receptor like 1)
- PDE4DIP (phosphodiesterase 4D interacting protein)
- PDE8B (phosphodiesterase 8B)
- PREX1 (phosphatidylinositol-3,4,5-trisphosphate dependent Rac exchange factor 1)
- PSAT1 (phosphoserine aminotransferase 1)
- QKI (QKI, KH domain containing RNA binding)
- RAPH1 (Ras association (RalGDS/AF-6) and pleckstrin homology domains 1)
- RDX (radixin)
- RNF141 (ring finger protein 141)
- SAMD4A (sterile alpha motif domain containing 4A)
- SCD5 (stearoyl-CoA desaturase 5)
- SLC4A4 (solute carrier family 4 member 4)
- SRI (sorcin)
- TACC1 (transforming acidic coiled-coil containing protein 1)
- TMEM47 (transmembrane protein 47)
- TMOD2 (tropomodulin 2)
- TRIL (TLR4 interactor with leucine rich repeats)
- TTYH1 (tweety family member 1)
- TTYH2 (tweety family member 2)
- ZNF404 (zinc finger protein 404)
